GO term: host-mediated activation of viral process
Species: Macaca mulatta
Database: Gene Ontology annotations
Description: A process in which a host organism initiates, promotes, or enhances the normal execution of a biological process being mediated by a virus with which it is infected.
Identifier: GO:0044794
Synonyms: positive regulation by host of viral process
Parent terms: is a host-mediated perturbation of viral process
Child terms with annotated genes: host-mediated activation of viral transcription (17); host-mediated activation of viral genome replication (8)
Aspect: biological process
Evidence codes: IEA electronic annotation

Genes annotated directly: involved in, IEA (11):
APOE CAV2 CSF1R IGF2R PAIP1 PC PPIB ZDHHC20 ZDHHC8 ZDHHC9 ZNF502

Further genes annotated to more specific terms (23):
TBC1D20, ZFYVE1, PIK3C3, NUCKS1, HPN, CTDP1, VAPB, JUN, SNW1, TAF11, ZNF639, TFAP4, VAPA, CDK9, LEF1, SMARCB1, CHD1, YTHDC2, RRP1B, SMARCA4, EP300, SP1, CCNT1
